Organism: Arabidopsis thaliana
Source: miEAA, miRBase Cluster precursor

microRNAs (3):
- ath-MIR2934
- ath-MIR5023
- ath-MIR782

microRNA set: chr3 5496985 5500147
